GO term: canonical NF-kappaB signal transduction
Species: Candida albicans SC5314
Database: Gene Ontology annotations
Description: An intracellular signaling cassette characterized by the I-kappaB-kinase (IKK)-dependent activation of NF-kappaB, also known as the canonical NF-kappaB signaling cascade. The cascade begins with activation of a trimeric IKK complex (consisting of catalytic kinase subunits IKKalpha and/or IKKbeta, and the regulatory scaffold protein NEMO) and ends with the regulation of transcription of target genes by NF-kappaB. In a resting state, NF-kappaB dimers are bound to I-kappaB proteins, sequestering NF-kappaB in the cytoplasm. Phosphorylation of I-kappaB targets I-kappaB for ubiquitination and proteasomal degradation, thus releasing the NF-kappaB dimers, which can translocate to the nucleus to bind DNA and regulate transcription. The canonical NF-kappaB pathway is mainly stimulated by proinflammatory cytokines such as IL-1beta, tumor necrosis factor (TNF)-alpha, antigen ligands, and toll-like receptors (TLRs).
Identifier: GO:0007249
Synonyms: canonical NF-kappaB signaling cascade; I-kappaB kinase/NF-kappaB cascade; I-kappaB kinase/NF-kappaB signal transduction; I-kappaB kinase/NF-kappaB signaling
Parent terms: is a intracellular signaling cassette
Aspect: biological process
Evidence codes: IEA electronic annotation

Genes annotated directly (1):
- CAALFM_CR07850WA (uncharacterized protein): acts upstream of or within, IEA
